Organism: Danio rerio
Source: FishEnrichr library Anatomy GeneRIF Predicted zscore
Set type: genes predicted for the term from their co-expression with genes already linked to it

Genes (43):
meis1b, fras1, ephb4a, zbtb16a, wnt5b, ptch2, mdka, lama5, amotl2a, mmp15b, cdon, dld, tfap2c, lamb1a, yap1, fgfr2, zeb1b, notch3, itgb1a, epha4a, dusp6, kdm6ba, sulf1, cav1, nrarpa,
frem1b, gli1, boc, cdh2, cemip2, myh10, gli2b, col4a6, gli2a, net1, notch1b, crabp2a, angptl2b, foxc1a, hmcn2, fbn3, lrp5, wls

Set: anatomical group
